transferase activity transferring alkyl or aryl (other than methyl) groups
Mus musculus, miEAA, miRPathDB GO Molecular function mature

microRNAs (1):
mmu-miR-694
